Transcription factor: CXXC1 (CXXC finger protein 1)
Species: Homo sapiens
Database: ChEA3, Enrichr query co-occurrence library
Content: the 300 genes that most often appear with the factor in gene lists submitted for enrichment analysis

Co-occurring genes (298):
NCOA3, HOOK2, BHLHE40, MRPS12, DDOST, LRIG1, EPRS1, PXDN, DDR2, TRAF3, ITM2C, PRKCSH, CTDSP2, SRRT, DNPEP, TRIM28, MRPS7, PKN1, EGR1, KHSRP, PDPK1, POLR1B, EEF2, MLF2, HSPA8,
BRD2, GNPDA1, ACTB, PRNP, LMNA, TUBB2A, AURKB, JUN, DDIT4, FOS, MCM7, CELSR1, SMARCA4, PTBP1, HOOK1, SRRM2, GAPDH, SNRNP70, ALDOA, CDKN1A, NCOR2, FLNB, PABPC1, PLPPR3, JUND,
POLR1G, SLC7A5, EHMT2, COLEC11, TPI1, ZFP36L1, JUNB, MRTFA, MYH9, CCND3, TXNIP, LDHA, PKM, MYC, CPSF1, U2AF2, RPS2, ACTN1, SQSTM1, DUSP12, NR5A1, HGS, SLC2A1, ARHGEF2, ACTN4,
SGK1, HNRNPM, RBM14, PIGU, ENO1, CSTB, SREBF1, NEURL1, HCFC1, PLEC, DNMT1, NOL6, ADRM1, EEF1D, SRCAP, HNRNPL, NUMA1, ANXA2, RANGAP1, HNRNPA2B1, TOMM40, CKB, GNAS, PDLIM7, PUF60,
ACTG1, MRPL41, NAPSA, HSP90AB1, PIGQ, TCF7L1, CEBPB, PITRM1, MKNK2, RPL3, CTSB, FSCN1, FASN, NOP53, CSNK1G2, RHOB, HSPB1, NUDC, NOP2, DPYSL2, MBD1, EDC4, MXD4, H2AX, FTH1,
EIF3B, POLR2A, ACIN1, HMGA1, CIRBP, CCND1, EEF1A1, DGKZ, ITPR3, EHD1, MTCH1, VIM, NFKBIA, GRN, ATF4, DYNC1H1, ATP1A1, TRRAP, RPS5, MFGE8, ACLY, EIF4G1, INTS1, GPX4, GGA1,
CHD4, AARS1, TNK2, HHAT, SCRIB, NXF1, FANCA, PFKL, UBTF, IRF3, CENPB, RBCK1, SEC61A1, KMT2B, RUVBL2, KLF6, NUCLEOLIN, RPS9, HMG20B, RHOT2, MARCKSL1, CHEK2, KAT2A, PRPF8, TUBA1B,
ATP13A1, SUN2, TFRC, AKT1, MCM3, IRS2, CLCN7, CIC, FOXO3, ID2, EZR, PRPF19, SRMS, POLRMT, GNAI2, DDX39A, NCLN, MAX, FEM1C, AHNAK, RPL18, DUSP6, ATP5F1A, PTP4A3, IVNS1ABP,
TUBB4B, YBX1, GPS1, CDC37, SMIM29, BAG6, INF2, ACOD1, HNRNPH1, AKAP8L, HSPH1, ZFP36, EIF3G, ZMYND8, HDAC1, PRR14, DOT1L, RPL8, NDUFV1, PRMT1, TNPO2, CDK10, IMPDH2, MBD3, SRSF2,
DHX15, STAT3, ILF3, ARHGDIA, H1-2, E4F1, VEGFA, TAF1C, AP1M1, RPLP0, PFN1, SREBF2, B2M, UBC, MYBBP1A, TUBA1A, RPS6KB2, STIP1, CPNE1, SRSF6, ARID1A, EPN1, PLD3, CORO1A, CD81,
XAB2, CITED2, FDFT1, BOP1, SERPINB8, RPS3, BTG1, SLC29A1, SLC3A2, PHB2, RPL13A, TYK2, ABCF1, CFL1, GDF15, MCM6, SAFB2, NHERF1, MCL1, RPL28, CSK, ANXA6, LGALS1, APP, EIF4A2,
RXRB, NOP56, CTSD, CHERP, MRPL13, FLNA, FLOT2, CSNK1E, HSPA9, SH3BGRL3, H2AZ1, PHC2, GCN1, PCBP1, FKBP4, RPS19, GAA, NPM1, TJAP1, ANAPC5, YWHAZ, CHD6, SNRPB
